Organism: Homo sapiens
Source: Harmonizome dataset CM4AI U2OS Cell Map Protein Localization Assemblies
Set type: biological term
Association: protein-biological term associations from integrated AP-MS interactions and IF imaging
Measurement: association by data aggregation

Genes (39):
- CHID1 (chitinase domain containing 1)
- CABCOCO1 (ciliary associated calcium binding coiled-coil 1)
- DERA (deoxyribose-phosphate aldolase)
- NOTCH1 (notch receptor 1)
- TRNAU1AP (tRNA selenocysteine 1 associated protein 1)
- ECEL1 (endothelin converting enzyme like 1)
- RBM12B (RNA binding motif protein 12B)
- OLFM2 (olfactomedin 2)
- LOXL2 (lysyl oxidase like 2)
- SUFU (SUFU negative regulator of hedgehog signaling)
- PPM1F (protein phosphatase, Mg2+/Mn2+ dependent 1F)
- FBXO2 (F-box protein 2)
- NXPE3 (neurexophilin and PC-esterase domain family member 3)
- ZNF672 (zinc finger protein 672)
- COL9A2 (collagen type IX alpha 2 chain)
- TENM3 (teneurin transmembrane protein 3)
- PVR (PVR cell adhesion molecule)
- MGAT5B (alpha-1,6-mannosylglycoprotein 6-beta-N-acetylglucosaminyltransferase B)
- ZNF627 (zinc finger protein 627)
- SMAD3 (SMAD family member 3)
- TPBG (trophoblast glycoprotein)
- NAALAD2 (N-acetylated alpha-linked acidic dipeptidase 2)
- MYCBP2 (MYC binding protein 2)
- PRPF39 (pre-mRNA processing factor 39)
- TTC13 (tetratricopeptide repeat domain 13)
- OLFML2A (olfactomedin like 2A)
- ZNF451 (zinc finger protein 451)
- ZBTB9 (zinc finger and BTB domain containing 9)
- POGLUT2 (protein O-glucosyltransferase 2)
- DBF4B (DBF4B-CDC7 kinase regulatory subunit)
- CSRP1 (cysteine and glycine rich protein 1)
- VWCE (von Willebrand factor C and EGF domains)
- IGSF3 (immunoglobulin superfamily member 3)
- CHPF2 (chondroitin polymerizing factor 2)
- SLFN11 (schlafen family member 11)
- MAN2B1 (mannosidase alpha class 2B member 1)
- FUS (FUS DNA/RNA binding protein)
- PLXNA1 (plexin A1)
- POGLUT3 (protein O-glucosyltransferase 3)

Set: No annotation - 10
